KCNK6
Homo sapiens, miEAA, miRTarBase mature

microRNAs (114):
- hsa-miR-601
- hsa-miR-2114-3p
- hsa-miR-297
- hsa-miR-17-5p
- hsa-miR-218-5p
- hsa-miR-6890-3p
- hsa-miR-211-5p
- hsa-miR-6778-3p
- hsa-miR-5006-3p
- hsa-miR-6840-3p
- hsa-miR-302c-3p
- hsa-miR-2116-3p
- hsa-miR-520c-3p
- hsa-miR-623
- hsa-miR-6817-3p
- hsa-miR-550a-3-5p
- hsa-miR-548f-3p
- hsa-miR-5582-3p
- hsa-miR-204-5p
- hsa-miR-5683
- hsa-miR-520b-3p
- hsa-miR-3922-3p
- hsa-miR-130b-5p
- hsa-miR-221-5p
- hsa-miR-7151-3p
- hsa-miR-4772-3p
- hsa-miR-6833-3p
- hsa-miR-106a-5p
- hsa-miR-4252
- hsa-miR-302a-3p
- hsa-miR-6889-3p
- hsa-miR-4438
- hsa-miR-6851-5p
- hsa-miR-526b-3p
- hsa-miR-495-5p
- hsa-miR-6134
- hsa-miR-4668-5p
- hsa-miR-372-3p
- hsa-miR-1291
- hsa-miR-129-5p
- hsa-miR-106b-5p
- hsa-miR-665
- hsa-miR-4446-5p
- hsa-miR-576-3p
- hsa-miR-4731-5p
- hsa-miR-3977
- hsa-miR-6851-3p
- hsa-miR-302b-3p
- hsa-miR-4768-5p
- hsa-miR-4537
- hsa-miR-619-5p
- hsa-miR-5589-5p
- hsa-miR-93-5p
- hsa-miR-328-3p
- hsa-miR-3190-3p
- hsa-miR-3157-5p
- hsa-miR-455-3p
- hsa-miR-3176
- hsa-miR-302d-3p
- hsa-miR-1306-5p
- hsa-miR-7152-3p
- hsa-miR-520h
- hsa-miR-512-3p
- hsa-miR-4757-5p
- hsa-miR-6878-3p
- hsa-miR-520e-3p
- hsa-miR-6749-3p
- hsa-miR-6775-3p
- hsa-miR-550b-2-5p
- hsa-miR-4755-5p
- hsa-miR-520a-3p
- hsa-miR-675-3p
- hsa-miR-4524a-3p
- hsa-miR-7110-3p
- hsa-miR-6823-3p
- hsa-miR-550a-5p
- hsa-miR-6516-5p
- hsa-miR-3119
- hsa-miR-3116
- hsa-miR-548e-3p
- hsa-miR-8073
- hsa-miR-20a-5p
- hsa-miR-498-5p
- hsa-miR-548a-3p
- hsa-miR-3672
- hsa-miR-3149
- hsa-miR-6807-5p
- hsa-miR-4663
- hsa-miR-6873-3p
- hsa-miR-6499-3p
- hsa-miR-1199-5p
- hsa-miR-3663-5p
- hsa-miR-3689d
- hsa-miR-6809-3p
- hsa-miR-6832-3p
- hsa-miR-519d-3p
- hsa-miR-548ar-3p
- hsa-miR-520g-3p
- hsa-miR-4778-3p
- hsa-miR-636
- hsa-miR-20b-5p
- hsa-miR-548az-3p
- hsa-miR-6864-3p
- hsa-miR-302e
- hsa-miR-6744-3p
- hsa-miR-520d-3p
- hsa-miR-567
- hsa-miR-6751-3p
- hsa-miR-1271-3p
- hsa-miR-661
- hsa-miR-6504-3p
- hsa-miR-4753-3p
- hsa-miR-186-3p
- hsa-miR-373-3p
